Set: Lipoprotein(a)
Species: Homo sapiens
Database: Harmonizome dataset dbGAP Gene-Trait Associations
Description: disease cluster belonging to disease group metabolic (Genetic Association Database)
Set type: trait
Association: gene-trait associations curated from genetic association studies
Measurement: genetic association by data aggregation from genome-wide association and other genetic association studies

Genes (21):
- ZNF286B (zinc finger protein 286B (pseudogene))
- PRKN (parkin RBR E3 ubiquitin protein ligase)
- PRKG1 (protein kinase cGMP-dependent 1)
- CPNE4 (copine 4)
- STYK1 (STY kinase 1)
- PLG (plasminogen)
- IRS1 (insulin receptor substrate 1)
- CPNE8 (copine 8)
- IGF2R (insulin like growth factor 2 receptor)
- LPA (lipoprotein(a))
- SYTL3 (synaptotagmin like 3)
- SYNE1 (spectrin repeat containing nuclear envelope protein 1)
- TIAM2 (TIAM Rac1 associated GEF 2)
- ARID1B (AT-rich interaction domain 1B)
- PACRG (parkin coregulated)
- NOX3 (NADPH oxidase 3)
- RGS17 (regulator of G protein signaling 17)
- AGPAT4 (1-acylglycerol-3-phosphate O-acyltransferase 4)
- EZR (ezrin)
- TULP4 (TUB like protein 4)
- ZDHHC14 (zDHHC palmitoyltransferase 14)
